PLAGL1 (PLAG1 like zinc finger 1)
Homo sapiens, TFLink, small- and large-scale evidence

Targets (4):
- PPARG (peroxisome proliferator activated receptor gamma)
- ABCC6 (ATP binding cassette subfamily C member 6)
- SDHB (succinate dehydrogenase complex iron sulfur subunit B)
- CDKN2A (cyclin dependent kinase inhibitor 2A)
